GWAS Catalog SNP-Phenotype Associations
Organism: Homo sapiens
Source: Harmonizome
SNP-phenotype association p-values curated from published GWAS

## Vitamin E levels
Genes: ZPR1, CYP4F2, SCARB1

## Serum selenium levels
Genes: SLC39A11, CSMD1

## Thyroid peroxidase antibody levels
Genes: LOC101927426, MAGI3, KALRN, ATXN2, HLA-DPB1

## Response to alcohol consumption (flushing response)
Genes: ALDH2, SIPA1L1, LOC101927845

## Alcoholism (12-month weekly alcohol consumption)
Genes: HIP1

## Vitamin D levels
Genes: GC

## Psoriatic arthritis
A syndrome that occurs in humans with psoriasis who also experience symptoms similar to arthritis. (Human Disease Ontology, DOID_9008)
Genes: HLA-C, REL, REL-DT

## Chronic obstructive pulmonary disease (severe)
Genes: CHRNA3, FAM13A, TGFB2, RIN3

## Breast cancer (survival)
disease cluster belonging to disease group cancer (Genetic Association Database)
Genes: RAD51B, LOC100506172

## Adverse response to chemotherapy in breast cancer (alopecia) (cyclophosphamide+doxorubicin+/-5FU)
Genes: BCL9, CTH, CDH13

## Drug-induced liver injury (flucloxacillin)
disease cluster belonging to disease group pharmacogenomic (Genetic Association Database)
Genes: HCP5, MCTP2

## Response to irinotecan and platinum-based chemotherapy in non-small-cell lung cancer
Genes: ABCC4, SYNE3

## Chronic hepatitis C infection
disease cluster belonging to disease group infection (Genetic Association Database)
Genes: ITPA, IFNL4, DEPDC5

## Osteoporosis-related phenotypes
disease cluster belonging to disease group metabolic (Genetic Association Database)
Genes: COLEC10, RAP1A, TBC1D8, OSBPL1A, DOK6

## Vascular dementia
A dementia that involves impairments in cognitive function caused by problems in blood vessels that feed the brain. (Human Disease Ontology, DOID_8725)
Genes: SYK

## Aging (time to death)
Genes: BIN2, VWA5A

## Multiple sclerosis or amyotrophic lateral sclerosis
Genes: NPEPPS

## Primary sclerosing cholangitis
Genes: MST1

## Thyroid volume
Is a quantification of the volume of the thyroid. (Experimental Factor Ontology, EFO_0004865)
Genes: CAPZB

## Dietary macronutrient intake
Genes: IZUMO1, FTO, TENM2

## Type 2 diabetes (dietary heme iron intake interaction)
Genes: TNRC6A, LOC100287613, SULT4A1

## Myopia (severe)
Genes: SNTB1

## Blond vs. brown hair color
disease cluster belonging to disease group other (Genetic Association Database)
Genes: HERC2, TPCN2, MC1R

## Esophageal adenocarcinoma
Esophageal adenocarcinoma (EAC) is a sub-type of esophageal carcinoma (EC; see this term) affecting the glandular cells of the lower esophagus at the junction with the stomach. (Orphanet Rare Disease Ontology, Orphanet_99976)
Genes: BARX1, CRTC1, PTPDC1, SPARCL1

## Pancreatitis
Genes: MORC4, PRSS1, LOC101929279

## Wilms tumor
Genes: DLG2, DDX1, TCN2, NHS, PCSK9

## Rheumatoid arthritis (ACPA-negative)
Genes: GUCY1B2, GRM5

## Cerebrospinal AB1-42 levels
Genes: CYP19A1, RPSAP52, TOMM40, LOC102724000

## Treatment response for severe sepsis
Genes: STARD3NL, LOC101929258

## Glioma (high-grade)
disease cluster belonging to disease group cancer (Genetic Association Database)
Genes: TERT, CDKN2B-AS1, LRRC31

